Organism: Homo sapiens
Source: Harmonizome dataset DISEASES Text-mining Gene-Disease Association Evidence Scores
Set type: disease
Association: gene-disease associations from automated text-mining of biomedical literature
Measurement: association by text-mining

Genes (13):
MUC2, MUC1, MUC6, GNAS, EZH2, CDX2, MUC5B, CDKN1B, PROM1, KRT20, KRT7, NRAS, TP53

Gene list: pancreatic intraductal papillary-mucinous neoplasm
